Organism: Canis lupus familiaris
Source: Gene Ontology annotations
Aspect: biological process
Evidence codes: IEA electronic annotation

Genes annotated directly (3):
- GBA1 (glucosylceramidase beta 1): involved in, IEA
- PRKCD (protein kinase C delta): involved in, IEA
- SMPD1 (sphingomyelin phosphodiesterase 1): involved in, IEA

GO term: termination of signal transduction
The signaling process in which signal transduction is brought to an end rather than being reversibly modulated.
Identifier: GO:0023021
Parent terms: is a negative regulation of signal transduction
